Factor V deficiency
Homo sapiens, Enrichr library Rare Diseases AutoRIF Gene Lists

Set type: genes associated with a disease
Resource: https://amp.pharm.mssm.edu/geneshot/

Genes (57):
- ACE (angiotensin I converting enzyme)
- ADRA2A (adrenoceptor alpha 2A)
- AGA (aspartylglucosaminidase)
- APC (APC regulator of Wnt signaling pathway)
- APOB (apolipoprotein B)
- ARC (activity regulated cytoskeleton associated protein)
- C2 (complement C2)
- C3 (complement C3)
- C4B (complement C4B (Chido/Rodgers blood group))
- CA2 (carbonic anhydrase 2)
- CAD (carbamoyl-phosphate synthetase 2, aspartate transcarbamylase, and dihydroorotase)
- CD2 (CD2 molecule)
- CD46 (CD46 molecule)
- CD5 (CD5 molecule)
- CD7 (CD7 molecule)
- CTSZ (cathepsin Z)
- F5 (coagulation factor V)
- F7 (coagulation factor VII)
- F8 (coagulation factor VIII)
- GLA (galactosidase alpha)
- HFE (homeostatic iron regulator)
- HIRA (histone cell cycle regulator)
- HP (haptoglobin)
- IGF2R (insulin like growth factor 2 receptor)
- INHA (inhibin subunit alpha)
- KIT (KIT proto-oncogene, receptor tyrosine kinase)
- KY (kyphoscoliosis peptidase)
- LIPE (lipase E, hormone sensitive type)
- LMAN1 (lectin, mannose binding 1)
- LMAN2L (lectin, mannose binding 2 like)
- LTA (lymphotoxin alpha)
- M6PR (mannose-6-phosphate receptor, cation dependent)
- MAG (myelin associated glycoprotein)
- MARCO (macrophage receptor with collagenous structure)
- MCFD2 (multiple coagulation factor deficiency 2, ER cargo receptor complex subunit)
- MSC (musculin)
- MTHFR (methylenetetrahydrofolate reductase)
- MYC (MYC proto-oncogene, bHLH transcription factor)
- OAT (ornithine aminotransferase)
- PF4 (platelet factor 4)
- PIP (prolactin induced protein)
- PLAU (plasminogen activator, urokinase)
- PNP (purine nucleoside phosphorylase)
- POLE (DNA polymerase epsilon, catalytic subunit)
- PTS (6-pyruvoyltetrahydropterin synthase)
- SAR1B (secretion associated Ras related GTPase 1B)
- SEC23A (SEC23 homolog A, COPII component)
- SEC23B (SEC23 homolog B, COPII component)
- SERPINA5 (serpin family A member 5)
- SPARC (secreted protein acidic and cysteine rich)
- TF (transferrin)
- TFPI (tissue factor pathway inhibitor)
- TG (thyroglobulin)
- THBS1 (thrombospondin 1)
- TTPA (alpha tocopherol transfer protein)
- UBC (ubiquitin C)
- VWF (von Willebrand factor)
